microRNA set: Elk4
Species: Mus musculus
Database: miEAA, NPInter mature

microRNAs (26):
- mmu-miR-101a-3p
- mmu-miR-3474
- mmu-miR-470-3p
- mmu-miR-363-3p
- mmu-miR-883b-3p
- mmu-miR-101b-3p
- mmu-miR-200c-3p
- mmu-miR-466f-3p
- mmu-miR-223-3p
- mmu-miR-92a-3p
- mmu-miR-802-5p
- mmu-miR-1950
- mmu-miR-1b-5p
- mmu-miR-367-3p
- mmu-miR-25-3p
- mmu-miR-342-3p
- mmu-miR-217-5p
- mmu-miR-188-3p
- mmu-miR-92b-3p
- mmu-miR-3470b
- mmu-miR-883a-3p
- mmu-miR-376c-3p
- mmu-miR-212-3p
- mmu-miR-132-3p
- mmu-miR-32-5p
- mmu-miR-767
